Organism: Xenopus tropicalis
Source: Gene Ontology annotations
Aspect: biological process
Evidence codes: IEA electronic annotation

Genes annotated directly (1):
- bin3 (bridging integrator 3): acts upstream of or within, IEA

Further genes annotated to more specific terms (60):
ninj1, tp53, sema5b, cers2, ssna1, mustn1, nrn1, llph, pard6b, flrt3, kdm2a, myo10.2, spice1, inhbb, sox9, sugt1, dync2h1, ahnak, fzd8, nodal1, ctdspl2, ywhah, ywhae, kif26b, dcaf13,
ulk2, hcfc1r1, acbd6, dipk2a, LOC100493356, slc39a12, rb1, ywhaq, ninj2, ubn2, akirin1, ywhab, smad4, trmt61a, heatr5b, tmem108, dctn2, dclk1, impact, smad7, ulk1, tbx3, ext1, timm29, rad51,
zfp160, mau2, stk35, tmem182, tsku, nrn1l, rbl2, id3, nipbl, tmem70

GO term: developmental growth
The increase in size or mass of an entire organism, a part of an organism or a cell, where the increase in size or mass has the specific outcome of the progression of the organism over time from one condition to another.
Identifier: GO:0048589
Parent terms: is a growth; part of developmental process
Child terms with annotated genes: organ growth (4); tissue regeneration (6); developmental cell growth (17); cardiac muscle tissue growth (1); developmental growth involved in morphogenesis (51)
